# regulation of chromosome segregation

Organism: Canis lupus familiaris
Source: Gene Ontology annotations
Aspect: biological process
Evidence codes: IEA electronic annotation

Any process that modulates the frequency, rate or extent of chromosome segregation, the process in which genetic material, in the form of chromosomes, is organized and then physically separated and apportioned to two or more sets.

Genes annotated directly: involved in, IEA (7):
BUB1, CDCA2, KIF2B, KIF2C, MKI67, PPP2R2D, PUM2

Further genes annotated to more specific terms (62):
- CDC23 (cell division cycle 23)
- CSNK2A2 (casein kinase 2 alpha 2)
- TTK (TTK protein kinase)
- USP44 (ubiquitin specific peptidase 44)
- GEN1 (GEN1 Holliday junction 5' flap endonuclease)
- HORMAD1 (HORMA domain containing 1)
- MOS (MOS proto-oncogene, serine/threonine kinase)
- TEX14 (testis expressed 14, intercellular bridge forming factor)
- SPDL1 (spindle apparatus coiled-coil protein 1)
- NDC80 (NDC80 kinetochore complex component)
- ZWINT (ZW10 interacting kinetochore protein)
- IK (IK cytokine)
- CHFR (checkpoint with forkhead and ring finger domains)
- C9H9orf78 (chromosome 9 C9orf78 homolog)
- LCMT1 (leucine carboxyl methyltransferase 1)
- UBE2C (ubiquitin conjugating enzyme E2 C)
- XRCC3 (X-ray repair cross complementing 3)
- HECW2 (HECT, C2 and WW domain containing E3 ubiquitin protein ligase 2)
- FBXO5 (F-box protein 5)
- NEK6 (NIMA related kinase 6)
- A0A8I3NFQ4
- ANAPC1 (anaphase promoting complex subunit 1)
- ZNF207 (zinc finger protein 207)
- MAPK15 (mitogen-activated protein kinase 15)
- RAD21 (RAD21 cohesin complex component)
- RMI2 (RecQ mediated genome instability 2)
- ANAPC2 (anaphase promoting complex subunit 2)
- MAD1L1 (mitotic arrest deficient 1 like 1)
- ZW10 (zw10 kinetochore protein)
- RAD18 (RAD18 E3 ubiquitin protein ligase)
- RCC2 (regulator of chromosome condensation 2)
- ANAPC15 (anaphase promoting complex subunit 15)
- BIRC5 (baculoviral IAP repeat containing 5)
- LOC100684931
- ANAPC7 (anaphase promoting complex subunit 7)
- ANAPC5 (anaphase promoting complex subunit 5)
- ZWILCH (zwilch kinetochore protein)
- HASPIN (histone H3 associated protein kinase)
- PLK1 (polo like kinase 1)
- KLHL22 (kelch like family member 22)
- KNTC1 (kinetochore associated 1)
- LOC100687713 (BUB3-interacting and GLEBS motif-containing protein ZNF207)
- ANAPC4 (anaphase promoting complex subunit 4)
- NUMA1 (nuclear mitotic apparatus protein 1)
- IHO1 (interactor of HORMAD1 1)
- ANAPC11 (anaphase promoting complex subunit 11)
- CDC27 (cell division cycle 27)
- CDC20 (cell division cycle 20)
- MAD2L1BP (MAD2L1 binding protein)
- CDC16 (cell division cycle 16)
- A0A8I3P4A2
- PLSCR1 (phospholipid scramblase 1)
- CENPE (centromere protein E)
- SKA3 (spindle and kinetochore associated complex subunit 3)
- TRIP13 (thyroid hormone receptor interactor 13)
- CDK1 (cyclin dependent kinase 1)
- SMC2 (structural maintenance of chromosomes 2)
- ATM (ATM serine/threonine kinase)
- TPR (translocated promoter region, nuclear basket protein)
- BUB1B (BUB1 mitotic checkpoint serine/threonine kinase B)
- CDK5RAP2 (CDK5 regulatory subunit associated protein 2)
- MAD2L1 (mitotic arrest deficient 2 like 1)

Identifier: GO:0051983
Parent terms: is a regulation of cell cycle process
Regulates: regulates chromosome segregation
Child terms with annotated genes: regulation of sister chromatid segregation (55); positive regulation of chromosome segregation (7); negative regulation of chromosome segregation (28); regulation of homologous chromosome segregation (3); regulation of chromosome separation (47)
